ENO2
Homo sapiens, miEAA, miRTarBase mature

microRNAs (3):
hsa-miR-382-3p, hsa-miR-93-3p, hsa-miR-99b-5p
